hsa-miR-4254
Homo sapiens, DIANA-TarBase v9

Targets supported by HITS-CLIP (15):
WDR6, NUTF2, RNF216, CLCC1, MIDN, TMEM147, KIF5C, ENSG00000268643, G3BP2, CUX2, L1CAM, GSK3A, FAT3, SNX3, MRPS14
